Organism: Homo sapiens
Source: miEAA, miRTarBase mature

microRNAs (43):
hsa-miR-20b-5p, hsa-miR-4796-3p, hsa-miR-20a-5p, hsa-miR-17-5p, hsa-miR-526b-3p, hsa-miR-520f-3p, hsa-miR-106b-5p, hsa-miR-8085, hsa-miR-6133, hsa-miR-4510, hsa-miR-103a-2-5p, hsa-miR-6731-5p, hsa-miR-372-3p, hsa-miR-3127-5p, hsa-miR-302a-3p, hsa-miR-4276, hsa-miR-6760-5p, hsa-miR-142-5p, hsa-miR-520e-3p, hsa-miR-373-3p, hsa-miR-6129, hsa-miR-6130, hsa-miR-5590-3p, hsa-miR-520a-3p, hsa-miR-520d-3p,
hsa-miR-3609, hsa-miR-5094, hsa-miR-5190, hsa-miR-106a-5p, hsa-miR-519d-3p, hsa-miR-6127, hsa-miR-520b-3p, hsa-miR-378a-3p, hsa-miR-93-5p, hsa-miR-548ah-5p, hsa-miR-520c-3p, hsa-miR-6873-5p, hsa-miR-302c-3p, hsa-miR-302d-3p, hsa-miR-302e, hsa-miR-383-5p, hsa-miR-302b-3p, hsa-miR-4772-5p

microRNA set: SLC22A23
